# isolated microphthalmia 6

Organism: Homo sapiens
Source: Rat Genome Database disease ontology annotations
Evidence codes: IAGP association of genotype and phenotype; ISS sequence or structural similarity

An isolated microphthalmia characterized by autosomal recessive inheritance reduction in eye size that is restricted to the posterior segment of the eye, extreme hyperopia, and short axial length that has material basis in homozygous or compound heterozygous mutation in the PRSS56 gene on chromosome 2q37.

Genes annotated directly (1):
- PRSS56 (serine protease 56): IAGP from ClinVar; IAGP from OMIM; IAGP from ClinVar PMID:16199547; 13 more

Identifier: DOID:0060835
Synonyms: MCOP6; posterior nonsyndromic microphthalmia; PRSS56-RELATED CONDITION
Parent terms: is a autosomal recessive disease; is a isolated microphthalmia
